# galactosemia 4

Organism: Rattus norvegicus
Source: Rat Genome Database disease ontology annotations
Evidence codes: ISO sequence orthology

A galactosemia characterized by persistent congenital galactosemia due to deficiency of the enzyme galactose mutarotase that has material basis in homozygous or compound heterozygous mutation in the GALM gene on chromosome 2p22.

Genes annotated directly (1):
- Galm (galactose mutarotase): ISO from OMIM; ISO from ClinVar PMID:25741868

Identifier: DOID:0060969
Synonyms: GALAC4; galactosemia IV; galactosemia type 4; galactose mutarotase deficiency; GALM deficiency; GALM-RELATED CONDITION
Parent terms: is a galactosemia
